microRNA set: FCMR
Species: Homo sapiens
Database: miEAA, miRTarBase mature

microRNAs (9):
hsa-miR-1224-3p hsa-miR-1260a hsa-miR-1260b hsa-miR-188-3p hsa-miR-3156-3p hsa-miR-5696 hsa-miR-579-3p hsa-miR-664b-3p hsa-miR-95-5p
